Organism: Homo sapiens
Source: DisGeNET, all sources
Class: Pathologic Function

Score 0.3 or more (109):
AGTR1, AHR, ALPG, APOE, ARNT, CEACAM1, CD7, CD8A, CD68, CD69, CEACAM5, COL1A1, COL1A2, COL4A6, COL5A1, COL5A2, COL6A1, COL6A3, COL9A2, COL13A1, CSF3, CYP1A1, CYP24A1, DHFR, ECM2,
ECM1, EMP1, FGF7, FN1, IFI6, GLS, HABP2, HSD17B1, IFI35, IFNA10, IGF1, IGF2, IGFBP1, IGFBP3, IGFBP6, IL1B, IL5RA, IL6, IL9, IL11, IL12B, IL16, INHA, CXCL10, ITGB4,
ITGB6, JAK2, CD82, LAMA4, LGALS3, LIF, MAP2, MGAT2, MGP, MMP7, MMP11, MMP12, MMP15, MMP19, MUC4, CEACAM6, NCAM1, PAEP, PGF, PRLR, KLK10, PTGIS, PTHLH, RBP4, SERPINB3,
SERPINB4, SST, TFRC, TGFB1, TGFBI, TGFBR1, TIMP2, TIMP3, TNR, TRAF1, TNFSF13, TNFSF10, CD164, CD84, CD163, CRISP3, FST, IFI44, SPAG5, CD226, DIAPH2-AS1, IL24, MAPRE3, SDF2L1, FLRT3,
FETUB, CHIA, ACKR4, IL20RA, PCDHA3, MMP26, LGALS14, ACE2, CSRNP3

Disease: Abortion, Tubal
UMLS: C0000822
